Organism: Homo sapiens
Source: miEAA, miRBase Seed family mature

microRNAs (1):
hsa-miR-7162-3p

microRNA set: CUGAGGU
